Organism: Sus scrofa
Source: Gene Ontology annotations
Aspect: biological process
Evidence codes: IBA biological aspect of ancestor; IEA electronic annotation

Genes annotated directly (1):
- GDE1 (glycerophosphodiester phosphodiesterase 1): involved in, IBA; IEA

GO term: ethanolamine metabolic process
The chemical reactions and pathways involving ethanolamine (2-aminoethanol), an important water-soluble base of phospholipid (phosphatidylethanolamine).
Identifier: GO:0006580
Synonyms: ethanolamine metabolism
Parent terms: is a amine metabolic process; is a primary alcohol metabolic process
